Tigd5
Mus musculus, miEAA, miRTarBase mature

microRNAs (15):
- mmu-miR-467g
- mmu-miR-466a-3p
- mmu-miR-466l-3p
- mmu-miR-669f-3p
- mmu-miR-466b-3p
- mmu-miR-466m-3p
- mmu-miR-669m-3p
- mmu-miR-466c-3p
- mmu-miR-1b-5p
- mmu-miR-466o-3p
- mmu-miR-466p-3p
- mmu-miR-466e-3p
- mmu-miR-466n-3p
- mmu-miR-297b-3p
- mmu-miR-466d-3p
